Organism: Mus musculus
Source: miEAA, miRTarBase mature

microRNAs (5):
- mmu-miR-3097-3p
- mmu-miR-362-5p
- mmu-miR-509-5p
- mmu-miR-544-5p
- mmu-miR-717

microRNA set: Ttf1
